Organism: Homo sapiens
Source: Gene Ontology annotations
Aspect: biological process
Further genes annotated only to more specific terms: 560
Evidence codes: IEA electronic annotation; TAS traceable author statement

Genes annotated directly: involved in, IEA (11):
NME4, CAD, AK4, AK4P3, AK5, TYMP, AK2, AK3, NME6, NME1, NME3

Genes annotated directly: involved in, TAS (4):
NUDT5, NUDT9, NUDT15, NUDT18

GO term: nucleobase-containing small molecule metabolic process
The cellular chemical reactions and pathways involving a nucleobase-containing small molecule: a nucleobase, a nucleoside, or a nucleotide.
Identifier: GO:0055086
Synonyms: nucleobase, nucleoside and nucleotide metabolism
Parent terms: is a nucleobase-containing compound metabolic process; is a small molecule metabolic process
Child terms with annotated genes: nucleoside phosphate metabolic process (543); nucleobase metabolic process (30); nucleoside metabolic process (49); nucleobase-containing small molecule interconversion (9); nucleobase-containing small molecule biosynthetic process (17); nucleobase-containing small molecule catabolic process (15)
